Organism: Rattus norvegicus
Source: Alliance of Genome Resources disease annotations
Evidence codes: IEA electronic annotation

Associated genes (1):
- Dnaaf2 (dynein, axonemal, assembly factor 2): implicated via orthology, IEA based on DNAAF2 (Hsa), Dnaaf2 (Mmu)

Disease: primary ciliary dyskinesia 10
A primary ciliary dyskinesia that is characterized by outer and inner dynein arm absence, chronic otitis media, sinusitis, recurrent pneumonia and variable occurrence of situs inversus and has material basis in homozygous mutation in the KTU gene on chromosome 14q21.
Identifier: DOID:0110612
Synonyms: CILD10; DNAAF2-RELATED CONDITION; primary ciliary dyskinesia 10, with or without situs inversus
Parent terms: is a primary ciliary dyskinesia
